Organism: Homo sapiens
Source: Probes & Drugs

Targets (8):
- PTPN11 (protein tyrosine phosphatase non-receptor type 11): biochemical pActivity 4.95
- PKM (pyruvate kinase M1/2): biochemical pActivity 4.6
- FFP: biochemical pActivity 4.5
- L3MBTL1 (L3MBTL histone methyl-lysine binding protein 1): biochemical pActivity 4.75
- FTL (ferritin light chain): biochemical pActivity 4.7
- POLB (DNA polymerase beta): biochemical pActivity 4.65
- RORC (RAR related orphan receptor C): biochemical pActivity 5.2
- MAPT (microtubule associated protein tau): biochemical pActivity 4.9

Compound: PD231147
